# Bartter syndrome type 4

Organism: Homo sapiens
Source: GenCC gene-disease validity submissions

Genes (3):
- CLCNKB (chloride voltage-gated channel Kb): supportive (autosomal recessive, Orphanet) PMID:12920401 PMID:18310267
- BSND (barttin CLCNK type accessory subunit beta): supportive (autosomal recessive, Orphanet) PMID:23110775
- CLCNKA (chloride voltage-gated channel Ka): supportive (autosomal recessive, Orphanet) PMID:12920401 PMID:18310267

Identifier: MONDO:0019524
